# Clubbing

Organism: Homo sapiens
Source: Harmonizome dataset DisGeNET Gene-Phenotype Associations
Set type: phenotype
Association: gene-phenotype associations curated from genetic association studies
Measurement: genetic association by data aggregation from genome-wide association and other genetic association studies

Broadening of the soft tissues (non-edematous swelling of soft tissues) of the digital tips in all dimensions associated with an increased longitudinal and lateral curvature of the nails. (Human Phenotype Ontology, HP_0001217)

Genes (31):
HPGD, MARS1, MATN3, STK11, ENG, SCNN1G, MUC5B, GTF2E2, SCNN1A, CYP2D6, PPARG, SMARCAD1, TERT, RNF113A, SMAD4, SFTPB, SLCO2A1, CFTR, FLNB, ACVRL1, COMP, SFTPA2, ERCC2, SFTPC, SHBG,
ERCC3, MPLKIP, SCNN1B, GTF2H5, TCF4, CDC45

Link: https://www.disgenet.org/browser/0/1/0/C0149651
